histone H3K14 ubiquitin ligase activity
Rattus norvegicus, Gene Ontology annotations

Catalysis of the transfer of a ubiquitin molecule to histone 3 at the lysine-14 residue.

Identifier: GO:0140851
Synonyms: histone H3-K14 ubiquitin ligase activity; histone ubiquitin ligase activity (H3-K14 specific)
Parent terms: is a histone H3 ubiquitin ligase activity
Aspect: molecular function
Evidence codes: IEA electronic annotation; ISO sequence orthology; ISS sequence or structural similarity

Genes annotated directly (3):
- Phf7 (PHD finger protein 7): enables, ISS; ISO
- Uhrf1 (ubiquitin-like with PHD and ring finger domains 1): enables, ISS; ISO
- G2e3 (G2/M-phase specific E3 ubiquitin protein ligase): enables, IEA; ISO
